Factor: ZNF230 (zinc finger protein 230)
Species: Homo sapiens
Database: ChIP-Atlas target genes
Method: ChIP-seq peaks within 1 kb of the transcription start site, averaged over public experiments; at most 1,000 genes are listed

Genes ranked by mean peak score (1000):
NPAS4, XKR7, IQSEC3, HTR5A, MTRNR2L2, RANBP3, CELSR3, RAB37, INSM2, GLRA1, L1CAM, CPLX2, MTRNR2L8, BARHL1, SCN3A, CHGB, ZNF816-ZNF321P, ZNF816, LEMD3, EPHA10, CDIP1, SNAP25, NTSR2, KDM3A, SLC7A6OS,
PRMT7, GCFC2, PMS2, AIMP2, GDAP1L1, EVI5, SPOP, PTPRS, CDCA7, CCDC92B, SST, ABCC6, E2F6, HPCA, DTD2, ANKRD36, DHRS4L2, ZFYVE27, KATNA1, TIGD1, EIF4E2, ANKRD36C, HEMK2, PCNA, H4C12,
PET117, KAT14, HDAC2, IKZF3, CHRNB2, HARS2, HARS1, BRMS1L, IPO4, HECTD1, LHFPL5, MED23, MAPK8IP2, HBQ1, TINF2, RABGGTA, SLC39A3, ODC1, RFC1, ANKAR, SAYSD1, SCGN, RSPH3, NPPB, MMP24,
AATF, CHRM4, SCRT1, PSMD3, TRIM44, STX16, HES3, RMND5A, BCL7B, NEURL2, CTSA, SRRM3, GRM1, POLR3E, MFF, CEP295, SNRPB, USP14, MIPOL1, PMVK, H4C11, OGDHL, DDX1, PIK3R3, GTF3C3,
NHLRC1, ATG16L1, TBC1D13, SCFD1, MTF2, NOC3L, RBM28, VWC2L, ABCA3, PLEKHM3, MIA2, RPS15A, SLC25A21, RBM18, PEX3, MRRF, ADAT2, RNF130, RBM45, SLBP, RPL31, PTPRN, DCP1A, FANCL, POLE4,
PGRMC2, SNRPB2, SDR39U1, EPM2A, RPL10A, RNASEH1, LRP2BP, ANKRD37, EBAG9, ZNF337, WDR36, MRPL44, CPQ, FAM177A1, DNAJC6, USP37, LTV1, CNOT9, ESYT3, LRRC59, LDHA, USPL1, TMEM106B, HMGB1, FAM227B,
DTWD1, CKLF-CMTM1, CKLF, ANKEF1, GOPC, NDUFAF5, ESF1, AP3S2, CCDC88A, NUF2, RWDD1, MRPL3, TOMM34, NOL7, RIF1, ATP5MC2, ANO10, ABHD5, KCNK12, ZCCHC3, UBE2Q1, NRL, DCAF11, CYB5R4, POLR2J3,
UNC80, PHF3, NRSN1, H4C15, H4C14, PRMT5, VGF, ANKRD36B, GEMIN2, FOXRED2, CCNC, ARL6IP1, WDR35, SMARCD2, ZNF219, SLC25A10, LUC7L, KANSL3, HEATR5A, GINS1, CNPY3, DHRS4, STK25, LOC112694756, RBL1,
DHDDS, TMEM230, SNX5, MGME1, HDAC4, SLC25A36, LCLAT1, KAT5, CCT2, OLA1, MOB4, UTP11, HS3ST2, CSTF1, AURKA, CCDC107, SCAND1, EAPP, CDK5RAP3, THUMPD2, PRR3, GNL1, PEDS1-UBE2V1, PEDS1, ANK1,
NSUN5, ITPRID2, MTIF2, SMIM26, DNAJC11, THOC3, PGBD2, FGFBP3, SPAG4, AAR2, COMMD2, COMMD1, CMTR2, ZNF84, HSPE1-MOB4, HSPE1, HSPD1, ICE2, CERS6, VTA1, PSMD14, NMBR, EXOSC6, VRK2, SCRT2,
COPS8, CACYBP, SRSF6, OXA1L, CENPA, ORC4, MBD5, SF3A2, RGPD8, RGPD6, RGPD5, PLEKHJ1, METTL9, RSRC1, CDK5RAP1, WTAP, SOD2, GORASP2, C14orf119, ACIN1, PPP1R3C, G6PC3, ATP5F1E, PRKDC, MCM4,
KLF11, SCAF11, EEF1AKMT1, CYP20A1, TMEM181, SF3B5, TMEM242, TEX14, RIOK2, RAD51C, CFL2, PDRG1, GDI2, RPS7, AGPS, SUPT7L, SLC4A1AP, NUP54, VPS33A, NBPF1, ATRN, UTS2R, USP40, TRPC4AP, NOB1,
METTL3, GDPGP1, CIB1, G2E3, GINS3, STAT1, SLC12A5, PAQR4, OPA1, MRPL40, MARCHF7, HM13, HIRA, DSN1, GTF2H2C_2, RAD50, PCNX4, ZKSCAN8, ZCCHC7, NANP, MARCHF4, CASC3, TMEM18, RDH14, CRNKL1,
CFAP61, STAT3, ALKBH2, NUBP1, LDAH, EFCAB13, TMX3, SCAPER, PNPT1, CCDC102B, OXSM, NGLY1, C6orf89, TM9SF1, SRSF2, MFSD11, INTS12, GSTCD, COPS7B, TARS3, PIGF, ERLIN1, CRIPT, ZNF292, STK4,
DYNLRB2, PKP4, CTR9, CCT4, CCNL1, ATIC, DYNLT2, PYGB, KHDRBS1, FBXL17, ERMARD, CFDP1, ASNSD1, ASDURF, ACYP2, STXBP6, DNAJC10, CD320, AARS2, SURF6, RTF2, LRRC37A3, TRMT11, PTDSS1, MTERF3,
FBXO33, ABCB6, TMEM106C, IRF9, GMCL1, DIABLO, VPS29, TMX4, TASOR, RAD9B, PABPN1, NME6, DDX19B, TRIP4, THUMPD3, SUPT3H, SNX17, NARF, MRPL58, EIF2B4, DENND6A, TPTE2, MRPL17, UBR2, NT5DC1,
MDP1, UBOX5, MRPS5, FMNL3, FASTKD5, WWOX, POLR1B, PLD6, MBIP, LONP2, COIL, CCAR2, ABCC11, MRS2, GRIA2, AHI1, WDR33, VARS2, TCAIM, NME1-NME2, NME1, NGDN, MXD1, ZNF644, PIGO,
C2CD5, ZNF23, RPL23, RNF227, SETD6, RPL5, PHF20, APMAP, TUBA1B, SCAMP5, RRP1B, RBM12, HSF2BP, CPNE1, GTF2H2, EPB41L4B, ATR, SLC44A1, NSG2, GCA, ZBTB45, GDAP1, PSMD7, PPIH, CPPED1,
CIMIP6, TRIM67, SMAD2, PTGES3, HBS1L, AP3S1, AHCY, YTHDF3, PRPF6, MRPS23, RRN3, NAA20, NCOA3, TSEN54, RANBP2, MIS18BP1, CASKIN2, STEAP1, MRPL16, HAUS4, EIF4A3, CMTR1, ALCAM, XRN2, RPL37A,
NSFL1C, METTL2B, LMCD1, DDX18, PSMD9, HPD, HASPIN, CWC25, ACSL3, PRORP, PPP2R3C, USP4, SRSF7, NABP1, MPHOSPH10, MCEE, DPY19L4, USP42, CLCN7, NAGK, IDH3B, SNRPD1, OSGEPL1, FAM120B, DUSP11,
UBE2D3, PSMF1, POGK, MYH7B, GSS, CISD2, KCTD13, BAG2, TBCD, NPRL2, NDUFAB1, MTHFS, EIF2S2, CYB561D2, RAB4A, PDE4C, MTHFD1, CLK1, BMS1, AK2, TMEM186, RPL27, PMM2, LIMS1, LATS1,
INSR, HDDC2, C10orf88, WFDC3, SGTA, PDP2, NHEJ1, LAMP1, HNRNPC, DNTTIP1, SPHK1, SEC23A, NADK2, MANBAL, DDX59, THNSL1, LSM5, EZH1, DNAH14, PTP4A2, NAE1, MOGAT1, HPS5, GTF2H1, CCDC6,
PRADC1, H4C3, EEF2K, CCT7, C1orf53, ZNF473, VRK3, RETREG2, EIF2D, DDX56, CNPPD1, IFT38, SLC25A13, RPS3A, BCL2L11, TTPAL, SEC14L1, POLR3G, NFE2L2, MBLAC2, FLNB, TRMT61B, GNPDA2, DHPS, ZSWIM7,
TTLL4, TTC19, TMEM14A, FANCA, SRSF1, INTS2, COX18, ALG10B, TOR1AIP1, TATDN3, SMG1, NUS1, NSL1, ZSCAN26, PMS1, ORMDL1, GSTA4, TRAPPC6B, RBBP9, GOSR2, EIF3C, CHD8, AIP, RPS13, PSMD6,
COG7, CBFB, BBS5, XKR9, VPS16, IFT70A, RBM34, RAD9A, PIKFYVE, PCED1A, MTMR2, MRPL48, LACTB2, TOB2, SLX1B, SLX1A, MESP2, MEMO1, GATAD2A, CRLS1, CNTRL, CCDC83, C5, BOLA2B, ITFG2,
ENOSF1, CITED2, BAIAP2, ASCC1, ANAPC16, TSEN15, TNFRSF21, REXO5, MRPS15, MKS1, L3HYPDH, JKAMP, H3C3, ERI2, TMA16, SLC35F5, PYURF, PIGY, HERC3, FNIP1, CDC16, ZNF343, TCFL5, SRP54, PIGU,
ANAPC10, ABCE1, NOP14, GRK4, SACK1D, LOC389831, CDC27, UGGT1, TGOLN2, SEZ6L2, PALB2, KANSL2, DCTN5, ASPHD1, ASCC3, RSL1D1, CEP350, USP10, PPP1CB, POLR2C, EIF3CL, PARG, HOMEZ, DUSP12, CEP131,
DNAJC9, CALM1, MRPS10, MAK16, CSE1L, CHEK1, C7orf25, TBCB, POLR2I, EEA1, ZNF286A, PRKRA, PJVK, GOT2, EFTUD2, DNAAF19, ZNF300, RTEL1, RAMAC, PRKN, PACRG, MRPS26, MNAT1, ACAD9, WASHC2C,
UNC50, TM9SF4, RAB10, NUP62, KDM1A, IL4I1, COA5, ATF5, APOB, TMEM101, NR1D1, NBN, MITD1, ELOVL3, R3HCC1, NDUFB2, CSNK2A1, MRPS18C, HELQ, RMND1, KRR1, HES6, CLTC, DCPH1, WDR11,
MCM6, KIAA1958, FAM133B, HSDL2-AS1, SRFBP1, SAR1B, NID1, L2HGDH, HNRNPDL, ENOPH1, DMAC2L, CDKAL1, CDC5L, C5orf63, C2orf42, MTRFR, ZC3H7A, SIK2, ROMO1, NUP85, NFS1, ADI1, ZNF248, TSN, SUMF2,
SLC30A6, PUM2, OTULIN, MTLN, LRP6, CISD1, BOLA2-SMG1P6, BOLA2, STX18, SMPDL3A, NOP9, DHRS1, TOP1, MAVS, KDM8, GPN1, FRA10AC1, DCAF10, CCDC121, ATXN2L, ABT1, UBFD1, MTHFD2, ENO1, EARS2,
C16orf46, ANAPC11, ALYREF, TMEM14B, THTPA, MICU2, IMPDH2, HINT3, FITM2, CCDC59, CCDC43, BCL2L1, AGL, NAT10, MRPL38, FILIP1L, URGCP, UBE2D4, SLC25A3, RTTN, RMDN2, PDE12, PCTP, LAPTM4A, KPNA5,
H2AX, EDEM2, DIMT1, XYLB, SMARCA4, RPIA, H4C4, AP5S1, ZSCAN25, PDK1, MAPK8, HLTF, TIMCC, QTGAL, ACBD6, ZNF420, MSL2, MSH6, MRPL27, KIN, EME1, DUS2, DDX28, DAD1, ATP5F1C,
ABCF1, ZNF397, TTC28, TRMO, TMEM68, TGS1, TDG, RMDN1, PIMREG, C6orf136, ZNF26, TANK, SUGP2, SLC35E2A, RAB5IF, C17orf75, ARMC6, STAM2, SOX12, RPS10-NUDT3, RPS10, RCBTB2, NFKBIA, DTNBP1, CETN3,
ZBTB35, UCKL1, TM2D3, TIMM23, TAMM41, SLC25A51, NFAT5, LRIF1, HIBCH, H2BC17, H2AC17, EXO5, ZNF624, TRMT6, TACO1, PPARD, MCM8, LRRC61, ZNG1A, ACTR3C, ZBTB4, RUSF1, RNF149, PSMA1, POLR2A,
PLLP, AMZ2, ZNF2, ZC3H6, UBE2V2, TRIM74, PAFAH2, QTMAN, FBXO42, EXD1, ERCC6, CHP1, AKAP11, THAP5, RNF34, NDUFS7, MRPL53, MRNIP, GBE1, ESCO1, DNAJB9, BRF2, ZBTB9, TMEM222, RNMT,
PHF1, PBLD, HNRNPH3, MIMS1, EBPL, DUS4L-BCAP29, DUS4L, COG5, ANP32E, KAAG1, ITGB3BP, H4C8, EFCAB7, DTWD2, DCDC2, ALG6, ZFR, TPX2, SEC24A, FAN1, CDC73, ARHGAP18, ACTR3, ZSCAN12, WSB1,
TPK1, FERMT1, DEF6, CUL5, TSPAN10, TSGA10, SF3A3, RAD52, NPLOC4, NCOA5, MMADHC, LRRFIP2, GZF1, C2orf15, ZDHHC17, TRMU, TIPIN, RIOK1, PSMD8, POLR1H, PGGT1B, OSBPL8, ORC2, RMP64, KRI1,
COCH, CAGE1, AQR, ACY1, ZNF425, ZNF398, UQCC1, TMEM268, TIPARP, THUMPD1, STMP1, SGF29, POLG2, PARL, NUP160, MTCH2, MRTFB, SLX9, DTX2, ZC3H15, VPS52, VPS35L, TMED5, FASTKD4, TBC1D32,
TAF9, SLC35H1, RPS18, RAD17, PNP, NUCLEOLIN, EFHD1, DARS1, COPS7A, CENPW, CCDC18, CBFA2T2, AP3B2, AK6, ABHD12, SEC31A, PNN, MIEN1, MET, LZTR1, FAM151B, CLN5, ARL6, WDR43, TTC4
